# proliferative vasculopathy and hydranencephaly-hydrocephaly syndrome

Organism: Rattus norvegicus
Source: Alliance of Genome Resources disease annotations
Evidence codes: IEA electronic annotation

A syndrome characterized by hydranencephaly, glomeruloid vasculopathy of the central nervous system and retinal vessels, diffuse clastic ischemic lesions of the brain stem, basal ganglia, and spinal cord with calcifications, and fetal akinesia with arthrogryposis that has material basis in homozygous or compound heterozygous mutation in the FLVCR2 gene on chromosome 14q24.3.

Associated genes (1):
- Flvcr2 (FLVCR choline and putative heme transporter 2): implicated via orthology, IEA based on FLVCR2 (Hsa), Flvcr2 (Mmu)

Identifier: DOID:0111666
Synonyms: cerebral proliferative glomeruloid vasculopathy; encephaloclastic proliferative vasculopathy; EPV; FLVCR2-related condition; Fowler syndrome; Fowler vasculopathy
Parent terms: is a autosomal recessive disease; is a syndrome; is a hydranencephaly
